# LINC00589

Organism: Homo sapiens
Source: Enrichr library lncHUB lncRNA Co-Expression
Set type: genes whose expression correlates most with the named gene across public RNA-seq samples
Resource: https://amp.pharm.mssm.edu/lnchub/

Genes (100):
- ABCB5 (ATP binding cassette subfamily B member 5)
- ABCD1 (ATP binding cassette subfamily D member 1)
- ACCSL (1-aminocyclopropane-1-carboxylate synthase homolog (inactive) like)
- ACOT7 (acyl-CoA thioesterase 7)
- ALX1 (ALX homeobox 1)
- ANXA5 (annexin A5)
- AP1S2 (adaptor related protein complex 1 subunit sigma 2)
- ATP10A (ATPase phospholipid transporting 10A (putative))
- ATP6V1B2 (ATPase H+ transporting V1 subunit B2)
- BIN3 (bridging integrator 3)
- BTN2A2 (butyrophilin subfamily 2 member A2)
- C10orf90 (chromosome 10 open reading frame 90)
- CABLES1 (Cdk5 and Abl enzyme substrate 1)
- CAPN3 (calpain 3)
- CD63 (CD63 molecule)
- CDK2 (cyclin dependent kinase 2)
- CEP295NL (CEP295 N-terminal like)
- CHCHD6 (coiled-coil-helix-coiled-coil-helix domain containing 6)
- CLCN7 (Cl-/H+ antiporter 7)
- CYTH3 (cytohesin 3)
- DUSP4 (dual specificity phosphatase 4)
- ENTHD1 (ENTH domain containing 1)
- ETV5 (ETS variant transcription factor 5)
- EXTL1 (exostosin like glycosyltransferase 1)
- FAM167B (family with sequence similarity 167 member B)
- FARP2 (FERM, ARH/RhoGEF and pleckstrin domain protein 2)
- FBXO7 (F-box protein 7)
- FCRLA (Fc receptor like A)
- FMN1 (formin 1)
- GAPDHS (glyceraldehyde-3-phosphate dehydrogenase, spermatogenic)
- GLMP (glycosylated lysosomal membrane protein)
- GPR137B (G protein-coupled receptor 137B)
- GPR143 (G protein-coupled receptor 143)
- GYG2 (glycogenin 2)
- GYPC (glycophorin C (Gerbich blood group))
- HPS4 (HPS4 biogenesis of lysosomal organelles complex 3 subunit 2)
- HPS5 (HPS5 biogenesis of lysosomal organelles complex 2 subunit 2)
- IRF4 (interferon regulatory factor 4)
- ITPKB (inositol-trisphosphate 3-kinase B)
- KCNAB2 (potassium voltage-gated channel subfamily A regulatory beta subunit 2)
- LURAP1 (leucine rich adaptor protein 1)
- LZTS1 (leucine zipper tumor suppressor 1)
- MAD1L1 (mitotic arrest deficient 1 like 1)
- MAP3K11 (mitogen-activated protein kinase kinase kinase 11)
- MFSD12 (major facilitator superfamily domain containing 12)
- MITF (melanocyte inducing transcription factor)
- MLANA (melan-A)
- MYEF2 (myelin expression factor 2)
- MYO10 (myosin X)
- MYO5A (myosin VA)
- NSG1 (neuronal vesicle trafficking associated 1)
- OR7A5 (olfactory receptor family 7 subfamily A member 5)
- OSTM1 (osteoclastogenesis associated transmembrane protein 1)
- PARVB (parvin beta)
- PAX3 (paired box 3)
- PIR (pirin)
- PLEKHO2 (pleckstrin homology domain containing O2)
- PLOD3 (procollagen-lysine,2-oxoglutarate 5-dioxygenase 3)
- PLXNC1 (plexin C1)
- PMEL (premelanosome protein)
- PPT2 (palmitoyl-protein thioesterase 2)
- PRAME (PRAME nuclear receptor transcriptional regulator)
- PRDM7 (PR/SET domain 7)
- PSEN2 (presenilin 2)
- RAB38 (RAB38, member RAS oncogene family)
- RENBP (renin binding protein)
- RGS20 (regulator of G protein signaling 20)
- RHOQ (ras homolog family member Q)
- SDCBP (syndecan binding protein)
- SLC24A5 (solute carrier family 24 member 5)
- SLC45A2 (solute carrier family 45 member 2)
- SLC6A15 (solute carrier family 6 member 15)
- SLC6A17 (solute carrier family 6 member 17)
- SNCA (synuclein alpha)
- SNX8 (sorting nexin 8)
- SOX10 (SRY-box transcription factor 10)
- ST3GAL4 (ST3 beta-galactoside alpha-2,3-sialyltransferase 4)
- ST3GAL6 (ST3 beta-galactoside alpha-2,3-sialyltransferase 6)
- STX7 (syntaxin 7)
- TBC1D16 (TBC1 domain family member 16)
- TBC1D7 (TBC1 domain family member 7)
- TDRD3 (tudor domain containing 3)
- TEKTIP1 (tektin bundle interacting protein 1)
- TFAP2A (transcription factor AP-2 alpha)
- TMEM229B (transmembrane protein 229B)
- TP53TG3B (TP53 target 3B)
- TP53TG3C (TP53 target 3C)
- TP53TG3E (TP53 target 3 family member E)
- TRIM51 (tripartite motif-containing 51)
- TRPM1 (transient receptor potential cation channel subfamily M member 1)
- TRPV2 (transient receptor potential cation channel subfamily V member 2)
- TSPAN10 (tetraspanin 10)
- TYR (tyrosinase)
- VAT1 (vesicle amine transport 1)
- VPS18 (VPS18 core subunit of CORVET and HOPS complexes)
- VPS33B (VPS33B late endosome and lysosome associated)
- WDFY1 (WD repeat and FYVE domain containing 1)
- WDR81 (WD repeat domain 81)
- WIPI1 (WD repeat domain, phosphoinositide interacting 1)
- ZNF106 (zinc finger protein 106)
